Organism: Mus musculus
Source: Alliance of Genome Resources curated wild-type expression
Aspect: anatomical structure

Genes expressed here (3):
- Bsg (basigin): (TS28, RNA in situ) PMID:9572580
- Nek6 (NIMA (never in mitosis gene a)-related expressed kinase 6): (TS28, RNA in situ) PMID:11744387
- Uqcrq (ubiquinol-cytochrome c reductase, complex III subunit VII): (TS28, RNA in situ) PMID:16901643

Structure: periolivary nucleus
Identifier: EMAPA:35680
Parent terms: is a brain nucleus; part of superior olivary nucleus
